Organism: Drosophila melanogaster
Source: Gene Ontology annotations
Aspect: molecular function
Evidence codes: IPI physical interaction

Genes annotated directly (1):
- gro (groucho): enables, IPI with UniProtKB:Q9UJU2 PMID:19460168

GO term: CRD domain binding
Binding to a CRD (context dependent regulatory) domain, a domain of about 130 residues that is the most divergent region among the LEF/TCF proteins.
Identifier: GO:0071906
Synonyms: context dependent regulatory domain binding
Parent terms: is a protein domain specific binding
